PFOCR Pathway Figure Associations 2024
Organism: Homo sapiens
Source: Harmonizome
Sets of genes/proteins extracted from pathway figures in research publications using optical character recognition, updated for 2024

PMC1065305__F1: AHR, ARNT, GAL
  Components of the AhR-mediated lacZ reporter assay (Pathway Figure Optical Character Recognition, )
PMC2635127__F4: MTOR, SMAD3, SMAD4
  PI3K/Akt non-Smad pathway (Pathway Figure Optical Character Recognition, )
PMC10533046__F3: KLHL27, UGT1A1
  Recent Advances in the Biosynthesis of Natural Sugar Substitutes in Yeast (Pathway Figure Optical Character Recognition, )
PMC2749862__F5: ARMC8, BCLAF1, NKTR, PRPF4, SRRM1, ZFP91
  Most prominently affected gene network in response to DEX in TM 86 cells (Pathway Figure Optical Character Recognition, )
PMC2963106__F2: BNIP3, EGFR, EPO, MAPKAPK2, MAPKAPK3, MTOR
  VHL in clear-cell renal cell carcinoma and its relation to targeted therapy (Pathway Figure Optical Character Recognition, )
PMC1304358__F3: IFNE, JAK2, STAT2
  Examples of extreme signaling pathways of the JAK-STAT signaling network (Pathway Figure Optical Character Recognition, )
PMC3035754__F1: PPARA, SIRT1, VHL
  Regulatory network governing mitochondrial functions orchestrated by PGC-1A (Pathway Figure Optical Character Recognition, )
PMC1603434__F6: CTNNB1, FRAT1, TSC2
  TSC1/TSC2 in the canonical Beta-catenin signaling pathway (Pathway Figure Optical Character Recognition, )
PMC10525362__F1: CYP27A1, CYP27B1, DBP, VIT
  Calcium, Phosphorus and Magnesium Abnormalities Associated with COVID-19 Infection, and Beyond (Pathway Figure Optical Character Recognition, )
PMC10137778__F8: CASQ2, HRC, RYR2
  Whole Transcriptome Analysis of Differentially Expressed Genes in Cultured Nile Tilapia (O. niloticus) Subjected to Chronic Stress Reveals Signaling Pathways Associated with Depressed Growth (Pathway Figure Optical Character Recognition, )
PMC2953449__F3: ADRB2, ATF4, CLOCK, HTR1B, HTR2C
  Different effects of gut- and brain-derived serotonin on the osteoblast (Pathway Figure Optical Character Recognition, )
PMC11048686__F1: CYP24A1, CYP27A1, CYP27B1, CYP2R1, DBP, VDR
  Vitamin D synthesis pathway (Pathway Figure Optical Character Recognition, )
PMC10125773__F5: FADD, IK, TNF, TRADD, TRAF2, TRAF3
  TNFA signalling pathway (Pathway Figure Optical Character Recognition, )
PMC2291100__F1: COCH, F2
  Proposed biosynthetic pathway of Tcm PKS and a comparison of hypothetical intermediates for two possible folding pathways (Pathway Figure Optical Character Recognition, )
PMC10784739__F7: MMP9, NFATC1, NLRP3
  TIFA regulating the inflammatory and osteoclast differentiation in the RAW264 (Pathway Figure Optical Character Recognition, )
PMC1857250__F2: CD28, CTLA4, FOXP3
  Tregs and rethinking cancer immunotherapy (Pathway Figure Optical Character Recognition, )
PMC2349095__F2: ILK, LRP5, SOST, TF
  Triggering and amplification of the Wnt/Beta-catenin pathway in osteocytes in response to load (Pathway Figure Optical Character Recognition, )
PMC3187934__F2: GRB2, IGF1R, IRS1, MTOR, TSC1, TSC2
  Phosphorylation pathways adapted from KEGG (50)(51) (Pathway Figure Optical Character Recognition, )
PMC2937064__F3: CD28, FOXO1, FOXO3, IGF1R
  CD28 signaling pathway in T cells is equivalent to the IGF-1 pathway in the whole organism (Pathway Figure Optical Character Recognition, )
PMC2913378__F3: IFNG, IL1B, RHO, TNF
  Signaling pathways that mediate actomyosin-dependent disruption of the epithelial barrier in inflammation (Pathway Figure Optical Character Recognition, )
PMC10889522__F6: BDNF, CDK4, PCNA, YTHDF2
  Schematic illustration of YTHDF2 mediating the action of BDNF stimulating the proliferation of porcine follicle granulosa cells (Pathway Figure Optical Character Recognition, )
PMC11058197__F6: HES1, JAG2, NOS2, NOTCH1, TLR2, TLR4
  Proposed model of the Notch-ROCK pathway and its biological significance (Pathway Figure Optical Character Recognition, )
PMC2259254__F2: GSK3B, IGF1, MTOR
  Balance between muscle hypertrophy and atrophy depends on whether protein synthesis is more active than degradation or vice versa (Pathway Figure Optical Character Recognition, )
PMC2268740__F1: DDC, TH, TRH
  Neuroarchitecture of Aminergic Systems in the Larval Ventral Ganglion of Drosophila melanogaster (Pathway Figure Optical Character Recognition, )
PMC11214400__F6: CD4, IFNG, KLF4, NCSTN
  Inflammatory loop involving Staphylococcus aureus, IL-36G, and cathepsin S drives immunity disorders in familial acne inversa keratinocytes (Pathway Figure Optical Character Recognition, )
PMC10452661__F2: ARID1A, MTOR, PTEN
  Crosstalk between IL-6 signaling and the PI3K/AKT/mTOR pathway in EAOC (Pathway Figure Optical Character Recognition, )
PMC10944245__F9: BRAF, EGF, PDK1, PTEN
  Cytotoxic effect of flavonoids related to MAPK and PI3KAkt pathways (Pathway Figure Optical Character Recognition, )
PMC3209802__F1: ATM, H2AX, MDC1, RNF8
  Assembly of checkpoint and repair machineries at DNA damage sites (Pathway Figure Optical Character Recognition, )
PMC2693146__F8: BMP2, ID1, SMAD4
  Model depicting the dual role of cGKI in BMP signalling pathway cGKI regulates BMP signalling through (light blue) modulation of BMP receptors at the cell surface and enhancement of R-Smad phosphorylation and thus Smad activation (Pathway Figure Optical Character Recognition, )
PMC10137778__F9: AGT, RET, TUB
  Whole Transcriptome Analysis of Differentially Expressed Genes in Cultured Nile Tilapia (O. niloticus) Subjected to Chronic Stress Reveals Signaling Pathways Associated with Depressed Growth (Pathway Figure Optical Character Recognition, )
